microRNA: rno-miR-511-3p
Species: Rattus norvegicus
Database: miRDB v6.0
Method: targets predicted by MirTarget, scored from 50 to 100; a score above 80 is most likely real

Predicted targets, score 80 to 90 (39):
- Ccl11 (C-C motif chemokine ligand 11)
- Unc79 (unc-79 subunit of NALCN channel complex)
- Plxna3 (plexin A3)
- Spock3 (SPARC/osteonectin, cwcv and kazal like domains proteoglycan 3)
- Hmgcs1 (3-hydroxy-3-methylglutaryl-CoA synthase 1)
- Chmp4c (charged multivesicular body protein 4C)
- Ak2 (adenylate kinase 2)
- Efr3a (EFR3 homolog A)
- Pou2f1 (POU class 2 homeobox 1)
- Vps13b (vacuolar protein sorting 13 homolog B)
- Tmem229a (transmembrane protein 229A)
- Eya4 (EYA transcriptional coactivator and phosphatase 4)
- Nxph1 (neurexophilin 1)
- Vom2r18 (vomeronasal 2 receptor, 18)
- Mrps7 (mitochondrial ribosomal protein S7)
- Ppp1r12b (protein phosphatase 1, regulatory subunit 12B)
- Pafah1b1 (platelet-activating factor acetylhydrolase 1b, regulatory subunit 1)
- Lpp (LIM domain containing preferred translocation partner in lipoma)
- Aspn (asporin)
- Polr3g (RNA polymerase III subunit G)
- Evi2a (ecotropic viral integration site 2A)
- Psma3 (proteasome 20S subunit alpha 3)
- Kpna4 (karyopherin subunit alpha 4)
- Armc1 (armadillo repeat containing 1)
- Dusp7 (dual specificity phosphatase 7)
- Hexim1 (HEXIM P-TEFb complex subunit 1)
- Fezf2 (Fez family zinc finger 2)
- Dclre1b (DNA cross-link repair 1B)
- Igsf11 (immunoglobulin superfamily, member 11)
- Robo2 (roundabout guidance receptor 2)
- Olfm2 (olfactomedin 2)
- Cfap52 (cilia and flagella associated protein 52)
- Thnsl2 (threonine synthase-like 2)
- Zfand5 (zinc finger AN1-type containing 5)
- Tm6sf1 (transmembrane 6 superfamily member 1)
- Wdr47 (WD repeat domain 47)
- Polr3d (RNA polymerase III subunit D)
- Tmem200a (transmembrane protein 200A)
- Cxcr4 (C-X-C motif chemokine receptor 4)

Predicted targets, score 90 to 100 (27):
- Aadac (arylacetamide deacetylase)
- Add3 (adducin 3)
- Atp2a2 (ATPase sarcoplasmic/endoplasmic reticulum Ca2+ transporting 2)
- Col15a1 (collagen type XV alpha 1 chain)
- Col5a2 (collagen type V alpha 2 chain)
- Cyp2c24 (cytochrome P450, family 2, subfamily c, polypeptide 24)
- Dixdc1 (DIX domain containing 1)
- Ecel1 (endothelin converting enzyme-like 1)
- Fech (ferrochelatase)
- Gask1b (golgi associated kinase 1B)
- Gtpbp2 (GTP binding protein 2)
- Hint3 (histidine triad nucleotide binding protein 3)
- Jakmip3 (janus kinase and microtubule interacting protein 3)
- Mobp (myelin-associated oligodendrocyte basic protein)
- Ncam2 (neural cell adhesion molecule 2)
- Patj (PATJ, crumbs cell polarity complex component)
- Pex1 (peroxisomal biogenesis factor 1)
- Pum1 (pumilio RNA-binding family member 1)
- Rock2 (Rho-associated coiled-coil containing protein kinase 2)
- Slc2a12 (solute carrier family 2 member 12)
- Slc44a1 (solute carrier family 44 member 1)
- Snai3 (snail family transcriptional repressor 3)
- Taf2 (TATA-box binding protein associated factor 2)
- Triobp (TRIO and F-actin binding protein)
- Tsc22d3 (TSC22 domain family, member 3)
- Xkr6 (XK related 6)
- Zhx1 (zinc fingers and homeoboxes 1)

Transcript models since retired from RefSeq, score 80 or more (1):
NM_001109308
